Organism: Homo sapiens
Source: Harmonizome dataset GO Biological Process Annotations 2015
Set type: biological process

Genes (11):
- RPS27L (ribosomal protein S27 like)
- RPA2 (replication protein A2)
- GIGYF2 (GRB10 interacting GYF protein 2)
- TP53 (tumor protein p53)
- CCND1 (cyclin D1)
- CDK2 (cyclin dependent kinase 2)
- FBXO31 (F-box protein 31)
- TP63 (tumor protein p63)
- TP73 (tumor protein p73)
- WAC (WW domain containing adaptor with coiled-coil)
- RFWD3 (ring finger and WD repeat domain 3)

Gene set: g1 dna damage checkpoint
A cell cycle checkpoint that detects and negatively regulates progression from G1 to S phase in the cell cycle in response to DNA damage. (Gene Ontology, GO_0044783)
Link: http://amigo.geneontology.org/amigo/term/GO:0044783
